# positive regulation of phosphatidylcholine biosynthetic process

Organism: Saccharomyces cerevisiae S288C
Source: Gene Ontology annotations
Aspect: biological process
Evidence codes: IGI genetic interaction; IMP mutant phenotype

Any process that activates or increases the frequency, rate or extent of phosphatidylcholine biosynthetic process.

Genes annotated directly (5):
- DEP1 (Rpd3L histone deacetylase complex subunit DEP1): involved in, IMP PMID:8056324
- PDR17 (phosphatidylinositol transporter): involved in, IGI with SEC14 PMID:12869188
- UPS1 (Ups1p): involved in, IMP PMID:22403410
- UME6 (DNA-binding transcriptional regulator UME6): involved in, IMP PMID:8614637
- CSR1 (Csr1p): involved in, IGI with SEC14 PMID:12869188

Identifier: GO:2001247
Synonyms: positive regulation of phosphatidylcholine anabolism; positive regulation of phosphatidylcholine biosynthesis; positive regulation of phosphatidylcholine formation; positive regulation of phosphatidylcholine synthesis
Parent terms: is a positive regulation of phospholipid biosynthetic process; is a regulation of phosphatidylcholine biosynthetic process
Regulates: positively regulates phosphatidylcholine biosynthetic process
